Gene set: TG(18:2(9Z,12Z)/14:0/18:3(9Z,12Z,15Z))[iso6]
Species: Homo sapiens
Database: Harmonizome dataset HMDB Metabolites of Enzymes
Link: http://www.hmdb.ca/metabolites/HMDB10471
Set type: metabolite
Association: protein-metabolite associations by manual literature curation
Measurement: association by literature curation

Genes (26):
LIPE MOGAT1 DGAT1 PNPLA4 GPAT3 LIPG PLB1 MOGAT3 PNLIPRP2 PNLIPRP3 PNPLA2 MGLL CES1 PNPLA3 MTTP PLIN4 LIPF LIPC DGAT2 MOGAT2 PNLIP LPL PNLIPRP1 CEL APOC2
P4HB
